GO term: negative regulation of macrophage derived foam cell differentiation
Species: Rattus norvegicus
Database: Gene Ontology annotations
Description: Any process that decreases the rate, frequency or extent of macrophage derived foam cell differentiation. Macrophage derived foam cell differentiation is the process in which a macrophage acquires the specialized features of a foam cell. A foam cell is a type of cell containing lipids in small vacuoles and typically seen in atherosclerotic lesions, as well as other conditions.
Identifier: GO:0010745
Parent terms: is a regulation of macrophage derived foam cell differentiation; is a negative regulation of cell differentiation
Regulates: negatively regulates macrophage derived foam cell differentiation
Aspect: biological process
Evidence codes: IEA electronic annotation; ISO sequence orthology

Genes annotated directly: involved in, IEA; ISO (4):
Itgb3 Abca5 Itgav Ppara

Genes annotated directly: involved in, ISO (5):
Adipoq Crp Mir130b Nfkbia Pparg
